GO term: phosphatidylethanolamine N-methyltransferase activity
Species: Bos taurus
Database: Gene Ontology annotations
Description: Catalysis of the reaction: S-adenosyl-L-methionine + phosphatidylethanolamine = S-adenosyl-L-homocysteine + H+ + phosphatidyl-N-methylethanolamine.
Identifier: GO:0004608
Parent terms: is a N-methyltransferase activity; is a S-adenosylmethionine-dependent methyltransferase activity
Aspect: molecular function
Evidence codes: IEA electronic annotation

Genes annotated directly (1):
- PEMT (phosphatidylethanolamine N-methyltransferase): enables, IEA
